Disease: Alternating Hemiplegia of Childhood 1
Species: Homo sapiens
Database: Rat Genome Database disease ontology annotations
Description: Alternating hemiplegia of childhood is a rare syndrome of episodic hemi- or quadriplegia lasting minutes to days. Most cases are accompanied by dystonic posturing, choreoathetoid movements, nystagmus, other ocular motor abnormalities, autonomic disturbances, and progressive cognitive impairment. Alternating hemiplegia of childhood-1 (AHC1) is caused by heterozygous mutation in the ATP1A2 gene on chromosome 1q23. (OMIM)
Identifier: DOID:9009197
Synonyms: AHC1
Parent terms: is a alternating hemiplegia of childhood
Evidence codes: IAGP association of genotype and phenotype

Genes annotated directly (2):
- ATP1A2 (ATPase Na+/K+ transporting subunit alpha 2): IAGP from ClinVar; IAGP from OMIM; IAGP from ClinVar PMID:11439943; 10 more
- CACNA1A (calcium voltage-gated channel subunit alpha1 A): IAGP from ClinVar PMID:25741868
